Organism: Xenopus tropicalis
Source: Gene Ontology annotations
Aspect: biological process
Evidence codes: IEA electronic annotation

Genes annotated directly: acts upstream of or within, IEA (75):
LOC105947558, LOC116407940, LOC116411595, LOC116410219, LOC116410934, rtl1, LOC101731022, LOC116410409, LOC101734517, LOC116408039, LOC105947845, LOC116406780, LOC105946248, LOC116407961, LOC116410983, LOC108645679, LOC116408824, gin1, LOC101733728, menf.2, LOC101733980, LOC116411075, LOC116407696, LOC105948353, LOC101733107,
LOC101734168, LOC105947537, LOC108647869, LOC101731053, LOC100494190, LOC116406519, LOC116411687, LOC116411722, LOC105947938, LOC105947221, LOC108644818, LOC116409808, LOC116410834, LOC116408809, LOC116406901, LOC105945812, LOC116410371, LOC108645796, LOC100494601, LOC116412356, LOC105946367, LOC116406709, LOC100491360, LOC108647387, LOC105948087,
LOC105945278, LOC116406467, LOC100489553, LOC116411644, LOC100497302, LOC116406505, LOC116407566, LOC116407661, LOC116408761, LOC116407916, LOC116407974, LOC116411480, LOC108645137, LOC108647431, LOC105945479, LOC105947833, LOC101731677, LOC105947525, LOC108647426, LOC116407665, peg10, LOC116410420, LOC101735039, LOC101732922, LOC105945358

GO term: DNA integration
The process in which a DNA segment is incorporated into another, usually larger, DNA molecule such as a chromosome.
Identifier: GO:0015074
Parent terms: is a DNA metabolic process
